Disease: advanced sleep phase syndrome 3
Species: Homo sapiens
Database: Rat Genome Database disease ontology annotations
Description: An advanced sleep phase syndrome that has material basis in heterozygous mutation in the PER3 gene on chromosome 1p36.23.
Identifier: DOID:0110013
Synonyms: familial advanced sleep phase syndrome 3; FASPS3; PER3-RELATED CONDITION
Parent terms: is a advanced sleep phase syndrome; is a genetic disease
Evidence codes: IAGP association of genotype and phenotype

Genes annotated directly (1):
- PER3 (period circadian regulator 3): IAGP from ClinVar; IAGP from OMIM; IAGP from ClinVar PMID:25741868; 1 more
